Organism: Homo sapiens
Source: Enrichr library Rummagene signatures
Set type: gene sets mined from supplementary tables of open-access papers
Resource: https://rummagene.com/

Labelled up (1218):
AP3S2, PPP5C, PDCD2, RNF213, PRPSAP1, TRAFD1, TRAP1, NEDD8, CDK2AP2, FARSB, ANAPC11, HSD17B4, FIBP, ASAH1, TNFSF10, ILK, ARL6IP5, STK38, GZMB, NPDC1, GSTM1, DUSP23, PSMC4, CASP1, BCL2L1,
COA4, GOT2, OAZ2, HCK, GLMP, TRNAU1AP, PRKAG1, NUDT5, PSMD13, DEXI, GSTP1, TRADD, DDB1, GLRX3, DCPS, APOBEC3D, ITPA, MTG1, CLN6, JPT1, LYPLA2, SPACDR, CDC25B, SRF, AP1S1,
MRPL18, RANBP1, SUGT1, MITD1, SUB1, LCP1, CD63, PREB, HLA-DRB1, AGTRAP, KLF10, CASP6, PSMD2, LAMTOR2, CMPK2, VCL, PTTG2, CAPN2, CXXC5, KDELR2, NEK7, CREB3, HNRNPA2B1, ITGB2, PAFAH1B3,
ISG20, GALNT2, SEC61B, SLAMF7, ACSS1, DCTPP1, EFCAB14, CX3CR1, ALDH9A1, SERPINA1, MVP, ANP32A, AHSA1, TMEM230, HCST, IFI44L, TMCO1, CAT, BCL2L12, SH3BGRL3, RTF2, HERC6, OGDH, PSME1, RPA2,
SNX15, CMTM3, SPRYD3, SQOR, NT5C3A, UBA3, DSTN, CACYBP, GMPPA, NQO2, CDC26, KLRK1, RIGI, MAPK14, TAPBPL, RSAD2, SHISA5, M6PR, HSPA8, MTHFD1, PFKP, ATP1A1, TRAPPC1, SYNGR2, SAE1,
RHOB, RGS3, EFHD2, FBXL8, RBM14-RBM4, ABI3, GPI, MRPS11, SNX14, HCFC1R1, TMEM141, MYO1F, FBXO6, CUX1, OSTF1, CHST2, APOBEC3B, SNAP23, GIMAP6, QDPR, ALG3, SEC23B, ARPC4, TCIRG1, MYD88,
CFD, DDOST, CNPY2, VMP1, RBCK1, PCK2, CPSF3, SNF8, HMOX2, XRCC1, RNF130, AAGAB, PSMD8, ACTR3, ATIC, EPRS1, CPNE3, SNX3, SASH3, THEMIS2, GBP3, SKIC8, IL12RB1, MTIF3, TNFRSF1B,
MYL12B, BRK1, AGK, SH3BP1, CBR1, VPS72, SCP2, GANAB, DEK, STOM, YWHAH, BCL2L13, FKBP1C, MGAT1, ATP5MC1, NUCB1, TARS1, H1-0, LIMS1, TMEM106C, AARS1, TMEM126B, ACTN4, STX11, UBA5,
POLD4, EAF2, USP41P, TIGIT, RGS19, CFP, TRMT112, PDCD6, MRPL37, TANGO2, TTC1, COX5A, PPID, COPE, CINP, TIMM8B, ATP5MF, OSGEP, RTN3, LGALS9B, FCER1G, RUFY1, GLIPR2, PCID2, PKM,
HACD4, TBCD, CHMP2A, MCTS1, CD38, HOPX, FKBP1A, RUVBL2, DECR1, IPO4, CORO1A, FKBP3, UBL5, IQGAP1, ME2, LMAN2, XAF1, PRDX1, LGALS9, ELAVL1, HDAC2, CKS1B, HLA-DRB5, TMEM14C, CLSTN3,
NDUFA12, YIF1B, H1-10, HCLS1, ERAP1, HNRNPR, COPB2, IER3IP1, RINL, TRIM14, MRPL52, SNAP29, ALOX5AP, RAB10, MYCBP, ARHGAP30, NRDC, SLC50A1, SPON2, TRANK1, POLR2G, STAMBP, EXOSC1, UNC50, PTGR3,
ACP5, LRP10, ARL5A, YWHAQ, H2AC25, BID, IRF2, TMEM250, ASH2L, SYTL3, GYS1, CST7, TFDP3, RPA1, FABP5, MNDA, CAST, HIGD1A, GIMAP4, IGLL1, PPM1G, LGALS9C, NME1, PCNA, BAG1,
PGD, CCDC97, MS4A7, HINT2, LGALS1, IARS1, LASP1, KIAA0930, CAP1, HPS3, MED25, ALG1L2, SNX17, SLC71A2, CCDC107, DTX3L, SAMHD1, RAB5B, COPA, ATOX1, PLEKHJ1, TOP2B, CALHM6, NPTN, ENY2,
MLEC, MEA1, SMIM29, CYRIB, KIAA0040, IL2RB, SARS1, IGLL5, GART, ALDOA, MRPS31, WDR77, OXCT1, DRAP1, STT3A, SRSF1, ABHD17A, TMEM14B, UBR7, PRMT2, MCM5, LTA4H, CHST12, COPS8, PRDX5,
IRF7, EPSTI1, H1-2, FGL2, CAPZB, VPS26B, NDUFA7, CYB5B, DHRS7, RAB27A, PATL2, RPS27L, TAX1BP3, TBX21, BLVRA, CAPZA1, GSTO1, SLX9, MRPL24, SCFD1, ATP5PF, ARL2, RMND5B, MRPS26, DPP3,
PRSS23, TMEM179B, HLA-DRB3, RHOT1, NDUFB5, MRPS34, TSPAN31, NKG7, TPD52L2, BSG, NELFB, PSMA7, STAT2, PAPSS1, PARP4, OSTM1, PPIE, CTSD, ING4, IFIT3, UQCRC1, CMSS1, SUZ12, ACOT8, MCCC2,
YIF1A, TPM3, MRPL48, PMVK, GLYR1, FCGR3A, MYL6B, HEXB, SAMD3, GNPTAB, CYB561A3, ICMT, GSS, ITGB1BP1, STK40, ANAPC7, TRAPPC3, RAB4B, TOR3A, H2BC13, ECI2, ARPC5, TWF2, POLR2E, DNASE2,
GNG2, GSDMD, PRELID1, RAC2, SAMD9L, PPP4C, ECHDC1, P2RX5, RHOC, HSPD1, ADGRG1, GLRX, CD79B, NCAPD2, BORCS8, EIF2S1, PAICS, HADHB, RPS6KA1, GBP2, ARRDC3, CUL4A, ANAPC16, DPM2, TBL3,
OAZ1, RECQL, AKR1A1, SLC25A11, SLC25A20, ATP13A2, CCT5, UNC119, PLEK, DCAF11, VTI1B, PITPNA, CTSW, LSM10, SELL, GSK3A, LAMP2, PGAM4, ATP5F1EP2, ACAA2, TFDP1, POLR2L, APOL2, ITM2A, MSL3,
TPP1, TESC, DNPH1, IFIT1B, TKFC, TBC1D10B, FAM89B, EIF2AK2, GZMA, CCDC85B, TMEM14EP, TPST2, COA8, NME2P1, PCMTD1, RRM2, TXNDC12, PLPBP, ACADM, NHERF1, CSRP1, CHCHD1, ANXA6, XRCC5, CHMP5,
ATP6V0E2, PTGER2, MTCH2, VIM, CTSH, ALDH18A1, MSN, CBX1, RRAS, TXNDC15, CALCOCO2, EIF3I, WARS1, NUDT1, RNPEP, ARMC6, APOBEC3G, MXRA7, CD53, PRKACA, PYHIN1, ESYT1, PSME3IP1, PSMF1, GAPDH,
PRCP, ARPC1B, STIP1, EXOSC5, MCM7, SSRP1, NCKAP1L, SLC66A3, RNASEH2C, RPS6KA4, TOR2A, SKA2, ALG1, ATP5MC3, LMO4, SPN, GPS1, SPATS2L, TMEM35B, SRI, COMMD3, PSENEN, GIMAP1, COPZ1, ACTL6A,
PARVB, TALDO1, SPCS2, CD3G, HPRT1, GNG5, CD74, MPDU1, SETD3, TIMM13, RER1, UTP6, MARS1, HDLBP, WASHC3, HENMT1, LRRC41, RDH11, DBNL, YIPF1, MPHOSPH6, MRPL12, CALM3, SLC25A46, PRPS2,
POLD2, RNF181, AHCYL1, ATP6V0E1, CASP4, PA2G4, PTTG3P, WDR1, GNPDA1, ADAP1, BABAM1, HM13, PPP2CB, TMEM218, VKORC1, MRPL28, SELPLG, RAVER1, TMED9, NDUFB10, MED16, NMI, USO1, PDLIM1, MYL12A,
RB1, VRK3, COASY, MZB1, PARP1, SH3BGRL, SHMT2, ISOC2, GNG5B, FDPS, PRR13, HSP90B2P, OSTC, PSAP, OCEL1, IDH2, SIRT2, NAPRT, ATP6V1F, CCT3, SSNA1, VPS35, SNAPIN, OAS1, DERPC,
ATP5F1E, COMMD3-BMI1, GNPAT, SH2D2A, PSMB10, CERS2, DCAF13, CITED4, WBP1L, ITM2C, RPN1, PYCARD, KLRG1, ISG15, GSR, WRNIP1, MYO1G, COPS7B, PSMB6, PPP1CA, ADRM1, CERS4, LIPA, RPA3, DDX41,
KDELR1, CKLF, DYNLL1, HIKESHI, GZMH, FARSA, CYBA, GALM, HTATIP2, IFI35, DTYMK, ARRB1, GET3, RBM14, RASAL3, HDDC3, SLC39A1, PEA15, IFI27, HDHD2, UCP2, DNAJC10, FBH1, LPAR6, CLPTM1L,
DYNC1I2, NDUFS8, ERGIC2, ETFA, SMS, CFAP298, CMC1, AAMP, MAD1L1, FAM110A, FKBP2, APOBEC3F, ITGB7, CCT7, AK2, GDI2, PRF1, ADA, KLRD1, ATP5F1C, GSTM5, SIGMAR1, PDS5A, TUBA1B, AGA,
PTPRF, DMAC1, BZW2, FCRL6, FERMT3, NDUFB6, S100A6, SOAT1, DAPK3, DYNLRB1, GNS, SNX32, PFKL, ACTR2, HMOX1, VPS16, HADH, ATP13A3, TSLIG1, CASP5, SPOUT1, CUEDC2, TRIM25, RTL8C, NME2,
HELZ2, GBP1, ABCF2, SDHAF3, AP1S2, ZMAT5, ATP1B3, EXOC5, ARPC3, PANK2, ECHS1, GMDS, MAPKAPK3, CRELD2, IL2RG, TMX1, CYB5A, TAF12, PSMD1, CHTF8, OAS2, ABCF2-H2BK1, DENND2D, SFT2D1, CCDC90B,
MAGOHB, PLSCR1, INTS8, NUDT2, SEC11C, STMN1, COPS6, COMMD4, NDUFS6, NIT2, ECH1, THOC7, ODF2, POC1B, RBBP4, CDIP1, ACSL5, CRLS1, SRM, CARHSP1, PSMA6, COQ9, COMT, USB1, AP2S1,
CLIC3, APOL1, RAB37, LAMP3, DNAJC1, MT1X, GATD3, ID2, ZNF524, ENO3, PPP1R14B, SUCLG1, PPP2R5D, APMAP, HDDC2, FCN1, PRMT1, TXNDC5, AGFG1, AP2A1, NAA38, RPUSD3, ATP5PB, ELP6, PSMG1,
UQCRH, NTPCR, RFXANK, UNC45A, UGP2, MCM4, HDHD5, IFI30, DPY30, PTTG1, GPX1, TRAF7, SP110, HLA-DQA2, LPCAT1, ANXA5, THOC6, CD3D, NOP10, PRUNE1, FLI1, ABRACL, DHFR2, SEL1L3, RNF31,
VSIR, VAMP5, GNAI2, RUVBL1, P4HB, SEC11A, USP18, TREX1, PDIA4, RTL8A, ARL6IP6, PHPT1, LBHD1, NOC2L, PDHA1, COG4, ATG3, MAN1A1, SLA2, METTL5, PIP4K2A, FBXW5, EDEM2, BATF, STAT1,
PTPN18, TMEM14DP, ARFRP1, VDAC3, NADK, PTPRCAP, NABP2, BST2, UBE2A, TBC1D1, ACAT1, RPP25L, PLAC8, TMEM160, STK26, YARS1, PDAP1, SDF2L1, PRDM1, CANX, AIFM1, IFITM1, LYZ, MCM3, CFDP1,
KLRC4-KLRK1, MYL6, GZMK, SPCS1, PIK3AP1, EFTUD2, TRMT2A, PFN1, SSR3, HSP90B1, ATPAF1, DNAJB11, TMBIM4, SSBP1, OAS3, RALB, IFI27L1, FCRL3, UNC93B1, EFR3A, AP1B1, PRKDC, ACD, TMEM208, CISH,
CAPN1, CTSS, MPV17, CSTB, NGLY1, EIF4EBP2, PRDX4, TRAF3IP3, ICAM2, MRPL51, AZI2, NSMCE1, CCDC32, CD68, REEP5, MARK2, JCHAIN, CAPG, ANTKMT, CHP1, GABARAP, G6PC3, PSMC5, IFIH1, TTC38,
KIAA2013, GRN, MGST3, GCSAM, KLHDC3, RFC4, NASP, SF3A3, PDXK, ERAL1, BANF1, SMIM20, BLOC1S1, PSMD9, CD8B, FABP5P3, IMPDH1, CSK, IARS2, SDHC, SSR1, TEX264, NDUFS7, GRK6, TXN,
PARP9, LDLRAP1, ANXA2, COPS5, PPP6R1, KLF6, GRHPR, LAG3, CD8B2, MRPL14, CREBL2, ARF3, RAB29, AP2B1, MAPK1, VPS36, SIRPB1, COTL1, DBI, SP140, CCDC167, STARD5, TYMP, SIDT2, APOBEC3H,
LPXN, DCTN2, SP140L, ANP32CP, SNX5, ELF4, RHOA, PSMA4, TRIM69, MT2A, NDUFAF3, PTP4A2, ORMDL2, MFSD1, SLC38A10, CALR, DUT, MRPS6, CFL1, TYROBP, COA3, SLAMF6, DIAPH1, SPI1, CD8A,
SELENOS, CDKN1C, ERGIC1, TXN2, LYRM1, TBCA, UQCRHL, NAPA, HDGFL2, MX2, MDH1, RPN2, UFD1, ZYX, ATP6V0D1, TLN1, RNF167, CCT6A, CIAO2A, GBA2, NUTF2, PDE6D, SLC35A4, MATK, GGCT,
PTPN9, LYN, STOML2, UBL7, MAGED2, HAUS1, ERP44, ACAA1, COQ4, APOBR, HLA-DRB4, IFI27L2, TADA3, PPIA, VASP, PLGRKT, CTSA, NUP42, TRAPPC5, PIM1, MX1, CASP7, FLII, ITGAM, BMI1,
SPTLC2, CLNS1A, DOK2, SEM1, VPS35L, PSMD4, FKBP11, RNASEH2B, PARK7, PDIA6, ANXA4, PRDX3, GEMIN7, UQCC2, PGAM5, MLH1, PRR5, AGFG2, MRPL34, EIF2S2, ELP3, PGLS, NAGK, ARPC2, HPF1,
CYC1, PGAM1, S100A11, MACROH2A1, CNDP2, FCRL5, PNP, SEC61A1, PTMS, TRPV2, GLIPR1, ATP6V1B2, CYBC1, TXNDC17, PSME2, DENR, CD81, NDUFB3, ATP5MK, RALBP1, S100B, PPIB, ADAM10, TIMMDC1, PNKD,
GTF3C6, TOR1A, IFI44, TMEM147, LGALS3BP, S100A4, LYPLA1, RBBP7, APEH, SH2D3C, TMEM214, IFITM2, IL10RB, LAP3, CNPY3, FTSJ3, DHFR, OMA1, NME1-NME2, PDLIM2, FCGR3B, STRADB, SEPTIN2, RTL8B, PTPRC,
CDC42EP3, PRMT5, PTPA, NDUFA8, WDR11, ZNHIT1, LY6E, CSF1R, HLA-DQA1, ANXA2P2, SIT1, FGR, ATP6V1D, CKS2, PSMD14, PRR5L, STK16, ATP6V0B, MYDGF, PARP12, NBR1, UBE2J1, ASCC1, ROMO1, UCHL5,
RCC1, UQCR10, ARAP1, NMRAL1, CTSZ, ALG8, CERKL, GHITM, CST3, NNT, DAD1, CLPP, ZBP1, CTSC, KRCC1, SNX1, ATP5PD, TMEM258, LGALS3, UBE2L6, STXBP2, NUDT22, WDR18, MSRB1, IBTK,
ZBTB7B, GMPR2, SMIM30, TSPAN17, LMAN1, IFITM3, METAP1, SNRNP25, ATP2B4, COMMD8, SLC35B2, CD27, MPG, SIRPG, FH, CDK4, HMG20B, RNF187, PSMA5, CD320, GNB2, RBX1, FCN2, OASL, VAMP8,
ITGAL, ST6GAL1, CHID1, PCMT1, AOAH, CD244, STARD3NL, EBNA1BP2, CNN2, SEC13, IFIT1, PHB1, TM7SF3, AP2M1, TMOD3, DERA, DDX60, ENO1

Gene list: PMC4636226-pone.0141171.s004.xls-Genes UP mRNA-Unnamed 10
Study: PMC4636226
